Organism: Candidozyma auris
Source: Gene Ontology annotations
Aspect: molecular function
Evidence codes: IEA electronic annotation

Genes annotated directly (1):
- B9J08_002647: enables, IEA

GO term: DNA-3'-diphospho-5'-guanosine diphosphatase activity
Catalysis of the reaction: a 3'-end 2'-deoxyribonucleotide-3'-diphospho-5'-guanosine-DNA + H2O = a 3'-end 2'-deoxyribonucleotide 3'-phosphate-DNA + GMP + 2 H+.
Identifier: GO:0120108
Synonyms: DNA-3'pp5'G guanylate hydrolase
Parent terms: is a pyrophosphatase activity
